mitochondrial outer membrane
Drosophila melanogaster, FlyBase phenotype annotations (phenotypic class, or the anatomical structure affected)

Genes whose perturbation gives this phenotype (3):
- Mp (Multiplexin): Mp<f07253> PMID:23454281
- lqf (liquid facets): lqf<S011027> PMID:19305132
- Pink1 (PTEN-induced putative kinase 1): Pink1<B9> PMID:24009736; Pink1<B9> PMID:16672980
